# positive regulation of mast cell proliferation (GO:0070668)

Organism: Homo sapiens
Source: miEAA, GO Annotations indirect mature

microRNAs (52):
hsa-miR-6805-5p hsa-miR-5698 hsa-miR-548v hsa-let-7e-5p hsa-miR-4731-3p hsa-miR-222-3p hsa-miR-221-3p hsa-miR-466 hsa-miR-625-5p hsa-miR-628-5p hsa-miR-4500 hsa-let-7b-5p hsa-miR-3652 hsa-miR-4278 hsa-miR-4789-3p hsa-miR-1304-3p hsa-let-7d-5p hsa-miR-143-5p hsa-miR-6732-5p hsa-miR-3135b hsa-let-7g-5p hsa-miR-10b-3p hsa-miR-205-5p hsa-miR-891a-3p hsa-miR-3148
hsa-miR-187-5p hsa-miR-3913-5p hsa-miR-6499-3p hsa-miR-504-3p hsa-miR-3122 hsa-miR-4801 hsa-let-7f-5p hsa-miR-548c-3p hsa-miR-4639-3p hsa-miR-4716-3p hsa-miR-98-5p hsa-miR-6794-3p hsa-miR-4430 hsa-let-7c-5p hsa-let-7a-5p hsa-miR-4330 hsa-miR-5693 hsa-miR-6513-5p hsa-miR-4458 hsa-let-7i-5p hsa-miR-32-3p hsa-miR-450a-1-3p hsa-miR-4668-5p hsa-miR-4643 hsa-miR-122-5p
hsa-miR-564 hsa-miR-6794-5p
